Regulator (lncRNA or gene): LINC01567 (long independently transcribed non-coding RNA 1567)
Species: Homo sapiens
Database: LncTarD

Negatively regulated targets (1):
- MIR93 (microRNA 93): Colon cancer, sponge, cell proliferation(+);tumorigenesis(+); PMID 29110645
